ICD10:C57
Homo sapiens, DISEASES (Jensen lab), knowledge channel; confidence from 1 to 5

Genes annotated directly: confidence 5, MedlinePlus (19):
- NBN (nibrin)
- BARD1 (BRCA1 associated RING domain 1)
- PALB2 (partner and localizer of BRCA2)
- RAD51C (RAD51 paralog C)
- CTNNB1 (catenin beta 1)
- MRE11 (MRE11 double strand break repair nuclease)
- RAD50 (RAD50 double strand break repair protein)
- AKT1 (AKT serine/threonine kinase 1)
- CHEK2 (checkpoint kinase 2)
- OPCML (opioid binding protein/cell adhesion molecule like)
- PIK3CA (phosphatidylinositol-4,5-bisphosphate 3-kinase catalytic subunit alpha)
- STK11 (serine/threonine kinase 11)
- BRIP1 (BRCA1 interacting DNA helicase 1)
- PRKN (parkin RBR E3 ubiquitin protein ligase)
- CDH1 (cadherin 1)
- BRCA2 (BRCA2 DNA repair associated)
- TP53 (tumor protein p53)
- RAD51D (RAD51 paralog D)
- BRCA1 (BRCA1 DNA repair associated)
